# Athabaskan brainstem dysgenesis syndrome ORPHA:69739

Organism: Homo sapiens
Source: Enrichr library Orphanet Augmented 2021
Set type: genes associated with a disease
Resource: http://www.orphadata.org/

Genes (101):
APEX2 APOBEC3B ASF1B AURKA AURKB BCL2L12 BORA CCNE1 CDC20 CDC45 CDCA4 CDCA8 CDK2 CENPA CENPW CEP55 CLP1 COLGALT1 CYP27B1 DCLRE1B DDIAS DLX4 EFNA4 EIF3D ELF4
FADD FKBP1A FOXD1 FOXD2 GAR1 HASPIN HDAC1 HOXA1 HOXA10 HOXA11 HOXA13 HOXA2 HOXA3 HOXA4 HOXA5 HOXA6 HOXA7 HOXA9 HOXB3 HOXB4 HOXB5 HOXB6 HOXB7 HOXB8 HOXB9
HOXC13 HOXC4 HOXC5 HOXC6 HOXC8 HOXC9 IKBIP IRAK1 ISL2 KTI12 LRR1 LRRC59 MELK MGME1 MTFR2 MYBL2 MYC NCAPH NIP7 NOB1 NOP2 NPM3 NXT1 PCNA PFN1
POC1A PRELID1 PRICKLE3 PSME3 PTBP1 PTTG1 RAET1K RCC1 REEP4 RNPEP RRM2 SHCBP1 SKAP2 SLC1A5 SLC35F2 SNRPB TFDP1 TK1 TNFSF9 TUBA1C UBE2C ULBP2 ULBP3 UTP14A WBP1LP2
ZWINT
